T-Cell Receptor -> STAT Signaling
Homo sapiens, Enrichr library Elsevier Pathway Collection

Set type: genes taking part in a curated pathway
Resource: http://www.transgene.ru/disease-pathways/

Genes (21):
ZAP70 IL16 PDCD1 CD4 TRA STAT1 CTLA4 CD247 LCK TRB CD3D CD86 JAK2 STAT3 FCER1G CD3G PTPN6 JAK3 CD3E STAT6 FYN
